GO term: actin binding
Species: Schizosaccharomyces pombe
Database: Gene Ontology annotations
Description: Binding to monomeric or multimeric forms of actin, including actin filaments.
Identifier: GO:0003779
Parent terms: is a cytoskeletal protein binding
Child terms with annotated genes: actin monomer binding (5); actin filament binding (29)
Aspect: molecular function
Evidence codes: IBA biological aspect of ancestor; IDA direct assay; IEA electronic annotation; ISO sequence orthology; ISS sequence or structural similarity

Genes annotated directly (4):
- bud6 (actin-interacting protein 3): enables, ISO
- vps16 (HOPS complex subunit Vps16): enables, IBA
- cap1 (adenylyl cyclase-associated protein Cap1): enables, IEA; IBA
- naa25 (NatB N-acetyltransferase complex regulatory subunit Naa25): enables, ISS

Genes annotated directly: enables, IEA (15):
- pan1 (actin cortical patch component protein PanI)
- cdc3 (profilin)
- abp1 (cofilin/tropomyosin family protein abp1)
- for3 (formin For3)
- wsp1 (actin assembly factor)
- vrp1 (verprolin)
- twf1 (twinfilin)
- aip1 (actin cortical patch component Aip1)
- adf1 (cofilin)
- rid1 (GTPase-binding protein Rid1)
- end4 (clathrin adaptor End4)
- acp2 (F-actin-capping protein beta subunit acp2)
- gmf1 (actin regulatory protein gmf1)
- fus1 (formin Fus1)
- cdc12 (cytokinetic formin Cdc12)

Complexes and other annotated entities (1):
- Actin-related protein 2/3 complex: enables, IDA PMID:16087707

Further genes annotated to more specific terms (20):
- arc2 (ARP2/3 actin-organizing complex subunit Arc34)
- myo1 (myosin I myo1)
- ain1 (alpha-actinin)
- arp3 (ARP2/3 actin-organizing complex actin-related protein subunit Arp3)
- myp2 (Myo3-like myosin II heavy chain myp2)
- arc1 (ARP2/3 actin-organizing complex WD repeat subunit Sop2)
- mug14 (adducin, involved in actin cytoskeleton organization)
- npg1 (GTPase regulator)
- fim1 (fimbrin)
- acp1 (F-actin-capping protein alpha subunit)
- rng2 (IQ motif containing GTPase activating protein)
- arc3 (ARP2/3 actin-organizing complex subunit Arc21)
- arc5 (ARP2/3 actin-organizing complex subunit Arc5)
- myo2 (myosin II heavy chain myo2)
- crn1 (coronin Crn1)
- lsb4 (actin cortical patch component Lsb4)
- SPOM_SPBC1289.14 (adducin)
- cdc8 (tropomyosin)
- arp2 (ARP2/3 actin-organizing complex actin-related protein subunit Arp2)
- arc4 (ARP2/3 actin-organizing complex subunit Arc4)
